Organism: Homo sapiens
Source: miEAA, NPInter mature

microRNAs (27):
hsa-miR-877-3p hsa-miR-607 hsa-miR-19b-1-5p hsa-miR-18a-3p hsa-miR-522-3p hsa-miR-4259 hsa-miR-1264 hsa-miR-3167 hsa-miR-182-3p hsa-miR-218-2-3p hsa-miR-622 hsa-miR-9-3p hsa-miR-3180-3p hsa-miR-577 hsa-miR-876-3p hsa-miR-340-3p hsa-miR-142-3p hsa-miR-769-3p hsa-miR-766-3p hsa-miR-1182 hsa-miR-19a-3p hsa-miR-373-3p hsa-miR-589-3p hsa-miR-18b-3p hsa-miR-1283
hsa-miR-224-3p hsa-miR-616-3p

microRNA set: TOR1B
